Organism: Homo sapiens
Source: Enrichr library PhenGenI Association 2021
Set type: genes mapped to variants associated with a trait
Resource: https://www.ncbi.nlm.nih.gov/gap/phegeni

Genes (38):
ADH1C, ADH7, C1QTNF6, CCDC15, CLEC14A, COL14A1, CPZ, CSMD1, DBIP1, FAM184B, FRMD4A, HEPN1, HMGN3-AS1, HMX1, HS3ST4, HTR1B, HUNK, IGSF11, IMPG1, IVL, KRT8P1, LINC00158, LOC101927043, LOC101928524, LOC286059,
MIR155HG, MTND4P3, MYPN, NPM1P23, NR1D2, OLFML2B, PTMAP8, SCARNA27, SLC35B3, SPRR4, STAG3L4, TPT1P1, ZNF396

Gene set: Parasitemia
